Organism: Drosophila melanogaster
Source: FlyEnrichr library GO Biological Process GeneRIF Predicted zscore
Set type: genes predicted for the term from their co-expression with genes already linked to it

Genes (86):
vari, mth, Nrx-IV, ci, tud, Chc, Ncc69, Dhc64C, mys, drpr, uif, rhea, mew, Rme-8, chico, Cad96Ca, myo, PlexB, ATP8B, Pcf11, Ask1, dlp, rols, TM9SF2, beta-Spec,
LanB1, Egfr, Kdm2, dally, vn, scrib, fng, wnd, trio, CG3632, Dad, Dys, EcR, dia, zfh2, N, unc-5, shg, Tollo, bowl, Eph, Itpr, Bruce, ft, Ser,
par-1, Tnks, pyd, pain, disp, Fas3, cher, Slik, Cip4, Ire1, kug, tkv, ed, Ephrin, Gli, Ten-m, fra, Lrrk, mib1, sas, Mctp, fz2, alpha-Spec, sinu, Pkn,
Ada2a, 18w, sano, PlexA, Stat92E, ec, wit, AdamTS-A, zip, klar, mbc

Set: regulation of lipid metabolic process (GO:0019216)
